KLHL1
Homo sapiens, Harmonizome dataset Pathway Commons Protein-Protein Interactions

kelch-like family member 1. The KLHL1 protein belongs to a family of actin-organizing proteins related to Drosophila Kelch (Nemes et al., 2000 [PubMed 10888605]).[supplied by OMIM, Feb 2010] (NCBI Entrez Gene Database, 57626)

Link: http://www.ncbi.nlm.nih.gov/gene/57626
Set type: interacting protein
Association: protein-protein associations from low-throughput or high-throughput protein-protein interaction data
Measurement: association by data aggregation

Genes (11):
- NUDCD2 (NudC domain containing 2)
- TGFBR1 (transforming growth factor beta receptor 1)
- CACYBP (calcyclin binding protein)
- UBC (ubiquitin C)
- HSP90AA1 (heat shock protein 90 alpha family class A member 1)
- FKBP5 (FKBP prolyl isomerase 5)
- CACNA1A (calcium voltage-gated channel subunit alpha1 A)
- HSP90AB1 (heat shock protein 90 alpha family class B member 1)
- BMPR1B (bone morphogenetic protein receptor type 1B)
- CACNA1H (calcium voltage-gated channel subunit alpha1 H)
- NUDCD3 (NudC domain containing 3)
